# aortic valve development

Organism: Rattus norvegicus
Source: Gene Ontology annotations
Aspect: biological process
Evidence codes: IEA electronic annotation; ISO sequence orthology

The progression of the aortic valve over time, from its formation to the mature structure.

Genes annotated directly (1):
- Tbx20 (T-box transcription factor 20): involved in, IEA; ISO

Genes annotated directly: involved in, ISO (5):
- Bmpr2 (bone morphogenetic protein receptor type 2)
- Nfatc1 (nuclear factor of activated T-cells 1)
- Rbpj (recombination signal binding protein for immunoglobulin kappa J region)
- Tnfrsf1a (TNF receptor superfamily member 1A)
- Tnfrsf1b (TNF receptor superfamily member 1B)

Genes annotated directly: acts upstream of or within, ISO (16):
- Pcdhac1 (protocadherin alpha subfamily C, 1)
- Pcdha12 (protocadherin alpha 12)
- Pcdha13 (protocadherin alpha 13)
- Pcdhac2 (protocadherin alpha subfamily C, 2)
- Pcdha1 (protocadherin alpha 1)
- Pcdha6 (protocadherin alpha 6)
- Pcdha11 (protocadherin alpha 11)
- Pcdha7 (protocadherin alpha 7)
- Pcdha3 (protocadherin alpha 3)
- Pcdha9 (protocadherin alpha 9)
- Pcdha2 (protocadherin alpha 2)
- Bmp2 (bone morphogenetic protein 2)
- Pcdha8 (protocadherin alpha 8)
- Pcdha4 (protocadherin alpha 4)
- Pcdha10 (protocadherin alpha 10)
- Pcdha5 (protocadherin alpha 5)

Further genes annotated to more specific terms (31):
Cdh11, Slit2, Robo1, Rock2, Robo2, Gata4, Smad6, Twist1, Gata3, Eln, Bmp4, Sox9, Hey2, Dll4, Adamts5, Axin2, Tgfb1, Rhoa, Rb1, Adamts19, Emilin1, Efna1, Gata5, Tgfbr2, Hey1,
Smad2, Notch1, Nos3, Tie1, Rock1, Slit3

Identifier: GO:0003176
Parent terms: is a semi-lunar valve development
Child terms with annotated genes: aortic valve morphogenesis (33)
